Transcription factor: GLN3 (nitrogen-responsive transcriptional regulator GLN3)
Species: Saccharomyces cerevisiae
Database: TFLink, small- and large-scale evidence

Targets (1729):
AAD10, AAD15, AAD16, AAD4, AAD6, AAH1, AAR2, AAT1, AAT2, ABM1, ABP140, ACB1, ACH1, ACM1, ACO2, ACS1, ACS2, ADA2, ADE1, ADE12, ADE13, ADE16, ADE17, ADE3, ADE4,
ADE5, ADE6, ADE8, ADH1, ADH2, ADH3, ADH4, ADH5, ADH7, ADI1, ADR1, ADY4, AFG1, AGA1, AGA2, AGC1, AGP1, AGP2, AGX1, AHA1, AHC2, AHP1, AIF1, AIM11, AIM17,
AIM19, AIM2, AIM20, AIM25, AIM26, AIM32, AIM33, AIM39, AIM44, AIM6, AIR1, AKR2, ALB1, ALD2, ALD5, ALG14, ALG5, ALG7, ALT1, AMD2, ANP1, ANS1, APA1, APE1, APE2,
API2, APJ1, APM3, APN1, APS1, AQR1, AQY1, AQY2, ARC1, ARC35, ARG1, ARG2, ARG3, ARG4, ARG5, ARG7, ARG8, ARG80, ARG81, ARG82, ARL1, ARN2, ARO1, ARO10, ARO2,
ARO3, ARO4, ARO7, ARO8, ARO80, ARO9, ARP10, ARP7, ARP8, ARR3, ARX1, ASC1, ASG1, ASG7, ASI3, ASN1, ASN2, ASP3-1, ASP3-2, ASP3-3, ASP3-4, AST1, ATC1, ATF1, ATF2,
ATG1, ATG13, ATG14, ATG15, ATG16, ATG2, ATG29, ATG31, ATG32, ATG38, ATG39, ATG41, ATG7, ATG8, ATG9, ATO2, ATO3, ATP12, ATP16, ATP18, ATP19, ATP20, ATP6, ATR1, ATX1,
AUA1, AUR1, BAG7, BAP2, BAP3, BAR1, BAS1, BAT1, BAT2, BBC1, BBP1, BDF2, BDP1, BI3, BIG1, BIM1, BIO2, BIO3, BIO4, BIO5, BNA1, BNA2, BNA4, BNA5, BNA6,
BNI5, BNR1, BOP2, BRN1, BRP1, BRR6, BRX1, BSC1, BSC4, BSC5, BSP1, BTN2, BUD19, BUD21, BUD22, BUD26, BUD27, BUD28, BUD30, BUD7, BUG1, BUL1, BXI1, CAB1, CAF16,
CAF4, CAF40, CAN1, CAR1, CAR2, CAT2, CBF2, CBP6, CBR1, CCM1, CCT6, CCW14, CDA1, CDA2, CDC10, CDC14, CDC20, CDC21, CDC23, CDC27, CDC28, CDC40, CDC45, CDC6, CDC7,
CDC9, CEM1, CHA1, CHO1, CHO2, CHS7, CIC1, CIN1, CIN2, CIN4, CIN5, CIT2, CIT3, CKI1, CLB1, CLB2, CLB5, CLB6, CLD1, CLG1, CLN3, CLU1, CMC1, CMR1, CNM67,
COQ11, COS1, COS12, COS2, COS3, COS4, COS5, COS7, COS8, COT1, COX12, COX13, COX17, COX19, COX6, COX7, COX9, COY1, CPA1, CPA2, CPD1, CPR2, CPR6, CPS1, CRC1,
CRF1, CRG1, CRS5, CSE4, CSH1, CSM4, CSN9, CSR1, CST26, CST9, CTA1, CTF13, CTF18, CTF3, CTH1, CTK1, CTK2, CTK3, CTP1, CTR1, CTS1, CTS2, CUE3, CUE4, CUP1-1,
CUP1-2, CUR1, CUS2, CWP1, CYS3, CYS4, DAD2, DAK2, DAL1, DAL2, DAL3, DAL4, DAL5, DAL7, DAL80, DAN1, DAP1, DAS1, DAT1, DBF20, DBP2, DBP3, DBP7, DBP8, DCG1,
DED81, DFG16, DHH1, DHR2, DIA4, DIC1, DIG1, DIN7, DIP2, DIP5, DIT2, DJP1, DLD3, DLT1, DMA1, DMA2, DMC1, DOG1, DOG2, DOM34, DON1, DPH1, DPH2, DPL1, DPS1,
DSE1, DSE2, DSK2, DSN1, DSS1, DSS4, DUG2, DUG3, DUN1, DUO1, DUR1, DUR3, DYN2, EAR1, EBP2, ECL1, ECM1, ECM11, ECM12, ECM13, ECM18, ECM19, ECM23, ECM29, ECM32,
ECM38, ECM4, EDC1, EDS1, EFM2, EFM5, EFM6, EGD2, EGT2, EHT1, ELG1, ELO1, ELO3, ELP6, EMC1, EMC3, EMC5, EMI1, EMI2, ENA1, ENA2, END3, ENO1, ENO2, ENP2,
ENT4, ENV7, ERC1, ERG11, ERG26, ERG4, ERG7, ERJ5, ERP1, ERP2, ERR1, ERR2, ERR3, ERS1, ERV1, ERV29, ESBP6, ESF1, ESF2, ESS1, EST2, EST3, EXO84, FAA3, FAF1,
FAL1, FAR10, FAR7, FBP1, FCF2, FCY2, FCY21, FCY22, FDH1, FEN2, FES1, FET3, FEX1, FEX2, FIG1, FIG2, FIG4, FIT1, FIT2, FIT3, FKS1, FKS3, FLO1, FLO10, FLO11,
FLO8, FLO9, FMP10, FMP23, FMP32, FMP45, FMP49, FMT1, FOL2, FPR4, FRE5, FRE8, FRM2, FRS2, FSH1, FSH2, FUN26, FUS1, FYV12, FYV4, FYV5, FYV7, FYV8, FZF1, GAC1,
GAL1, GAP1, GAR1, GAS2, GAS3, GAT1, GAT2, GAT3, GAT4, GCD10, GCN2, GCN4, GDH1, GDH2, GDH3, GDT1, GEF1, GEM1, GEX2, GGA2, GGC1, GIM4, GIP2, GIR2, GIS1,
GIT1, GLN1, GLN3, GLO2, GLR1, GLT1, GLY1, GMC1, GMC2, GMH1, GNA1, GND2, GNP1, GON7, GOT1, GPG1, GPI11, GPI15, GPI19, GPI8, GPM2, GPP1, GPR1, GPT2, GPX2,
GRE2, GRR1, GRS1, GRX4, GRX8, GSP1, GTB1, GTO1, GTO3, GTS1, GUD1, GUP2, GUT1, GWT1, GZF3, HAC1, HAL1, HAP2, HAS1, HAT1, HCA4, HCH1, HCM1, HEK2, HEM12,
HEM13, HEM3, HES1, HGH1, HHT1, HIR2, HIS1, HIS2, HIS3, HIS4, HIS5, HIS7, HLR1, HMLALPHA1, HMO1, HMRA1, HMRA2, HMS1, HMS2, HMT1, HMX1, HNM1, HNT2, HO, HOL1,
HOM2, HOM3, HOP1, HOP2, HOR7, HOS2, HOS4, HOT13, HPA2, HPT1, HRB1, HRD1, HRP1, HRR25, HSC82, HSP10, HSP104, HSP12, HSP150, HSP30, HSP60, HSP82, HST4, HTA1, HUA1,
HUB1, HUG1, HUR1, HXK1, HXK2, HXT1, HXT14, HXT2, HXT4, HXT5, HXT6, HXT7, IAH1, ICL1, ICS2, ICS3, ICT1, ICY1, IDP1, IDP2, IDP3, IGD1, IKI1, ILS1, ILV1,
ILV2, ILV3, ILV5, ILV6, IMA3, IMA5, IMD1, IMD2, IMD3, IMD4, IME2, IME4, INM1, INN1, INO1, INO2, INO4, IOC4, IPI1, IPP1, IQG1, IRC13, IRC15, IRC18, IRC19,
IRC20, IRC3, IRC7, IRE1, IRR1, ISF1, IST3, ISU1, ITC1, ITR1, IXR1, IZH3, IZH4, JEM1, JEN1, JHD2, JIP3, JIP4, JLP1, KAP114, KAR3, KAR9, KCC4, KDX1, KEG1,
KEX1, KIC1, KIN3, KIN4, KIP1, KRE1, KRE28, KRE29, KRS1, KSP1, KSS1, KTR2, KTR5, LAA1, LAG1, LAM5, LAP3, LCB3, LCB5, LCL1, LEE1, LEU1, LEU2, LEU4, LEU9,
LHS1, LIF1, LPX1, LRO1, LRP1, LSG1, LSM2, LSM5, LSM7, LST8, LYS1, LYS12, LYS14, LYS2, LYS20, LYS21, LYS4, LYS5, LYS9, MAD1, MAE1, MAK32, MAL11, MAL13, MAL31,
MAL33, MAM33, MAS2, MATALPHA1, MBA1, MBF1, MBR1, MCD1, MCD4, MCH1, MCH4, MCH5, MCK1, MCM1, MCT1, MDG1, MDH1, MDH2, MDJ1, MDJ2, MDL2, MDM1, MDM10, MDM12, MDM31,
MDM35, MDM36, MDM38, MDY2, MEI4, MEI5, MEK1, MEP1, MEP2, MEP3, MER1, MET1, MET10, MET13, MET16, MET17, MET2, MET22, MET28, MET30, MET31, MET32, MET5, MET6, MET8,
MF(ALPHA)1, MF(ALPHA)2, MFA1, MFA2, MFT1, MGA2, MHT1, MIC10, MIC19, MIF2, MIG2, MIP6, MIT1, MIX14, MIX23, MKC7, MLH3, MLP2, MLS1, MMP1, MMS2, MMS21, MMT1, MND1, MNN1,
MNN4, MNP1, MNS1, MOT2, MPA43, MPC3, MPC54, MPD1, MPH2, MPS3, MRM1, MRP13, MRP2, MRP20, MRP4, MRPL11, MRPL15, MRPL17, MRPL19, MRPL24, MRPL27, MRPL31, MRPL32, MRPL35, MRPL4,
MRPL44, MRPL49, MRPL50, MRPL7, MRPL8, MRPS16, MRPS17, MRPS28, MRPS35, MRPS5, MRPS8, MRS1, MRS2, MRT4, MRX3, MRX4, MRX7, MRX8, MSA2, MSB3, MSD1, MSG5, MSH2, MSH3, MSH4,
MSH5, MSL1, MSN2, MSY1, MTC3, MTC7, MTD1, MTF1, MTG1, MTH1, MTL1, MTO1, MTW1, MUM3, MUP1, MUP3, MVB12, MVP1, MYO4, NAF1, NAM2, NAR1, NAT4, NCA3, NCE101,
NCE103, NDD1, NDE2, NDL1, NDT80, NEM1, NFS1, NFU1, NGL2, NHP6A, NIP7, NIS1, NIT1, NKP2, NMA1, NMD3, NNF1, NOC3, NOG1, NOG2, NOP1, NOP10, NOP12, NOP15, NOP16,
NOP4, NOP53, NOP56, NRD1, NRG1, NRK1, NRM1, NRT1, NSE4, NSE5, NTF2, NTG1, NUP100, NUP120, NUP42, NUP49, NUP53, NUT2, OAC1, OAF3, OAR1, OAZ1, OCA5, ODC2, OLA1,
OLI1, OPI10, OPT1, OPT2, ORC6, ORT1, OST6, OSW1, OSW2, OXA1, OYE3, PAD1, PAH1, PAN6, PAP1, PAP2, PAT1, PAU1, PAU11, PAU14, PAU17, PAU18, PAU20, PAU21, PAU3,
PAU6, PAU8, PCF11, PCK1, PCL2, PCL5, PCL7, PDC6, PDH1, PDR10, PDR8, PDS1, PDX3, PEP3, PEP4, PER33, PES4, PET117, PET122, PET123, PET130, PET191, PET54, PEX15, PEX18,
PEX19, PEX21, PEX27, PEX31, PEX34, PFA4, PFF1, PGA2, PGI1, PGK1, PGU1, PHD1, PHM6, PHM7, PHO11, PHO12, PHO3, PHO4, PHO5, PHO8, PHO84, PHO92, PIL1, PIR1, PIR3,
PIR5, PKP1, PKP2, PLB2, PLC1, PLM2, PLP1, PMA1, PMA2, PMI40, PMP3, PMS1, PMT3, PMU1, POB3, POG1, POL1, POL12, POL30, POL31, POM33, POP1, POP2, POP3, POP6,
POP8, POR1, POS5, POT1, PPE1, PPH21, PPM2, PPN1, PPT1, PRB1, PRM1, PRM15, PRM2, PRM3, PRM6, PRM7, PRP16, PRP18, PRP28, PRP46, PRR1, PRR2, PRX1, PRY1, PSA1,
PSD1, PSF1, PSF2, PSF3, PSR1, PST2, PSY3, PTC2, PTC4, PTH1, PTK1, PTP2, PTR2, PUB1, PUF2, PUF3, PUF6, PUG1, PUS2, PUS5, PUS7, PUT1, PUT2, PUT3, PUT4,
PWP2, PXA2, PXR1, PYC1, PYC2, QCR8, QCR9, QDR2, QDR3, QRI5, QRI7, RAD14, RAD26, RAD28, RAD5, RAD51, RAD53, RAD55, RAD59, RAD9, RAP1, RAS1, RAS2, RAV2, RAX1,
RBG2, RBL2, RBS1, RCF2, RCL1, RCO1, RDH54, RDL1, RDS1, REC102, REC104, REC107, REC114, REC8, REE1, RFA3, RFM1, RFU1, RFX1, RGA2, RGI1, RGI2, RGM1, RGS2, RHO2,
RIB3, RIB5, RIC1, RIM21, RIM9, RIT1, RIX7, RKI1, RKM1, RKM3, RLM1, RML2, RMT2, RNA14, RNH203, RNP1, RNR1, RNR2, RNR3, RNR4, ROD1, ROG3, ROT2, ROX1, RPA12,
RPA14, RPA34, RPA43, RPA49, RPB10, RPB11, RPC10, RPF2, RPI1, RPL11A, RPL11B, RPL12A, RPL12B, RPL13B, RPL14A, RPL15A, RPL15B, RPL16A, RPL16B, RPL17A, RPL17B, RPL18A, RPL18B, RPL19B, RPL20A,
RPL20B, RPL21A, RPL22A, RPL22B, RPL23A, RPL23B, RPL24A, RPL24B, RPL25, RPL26A, RPL26B, RPL27A, RPL27B, RPL28, RPL29, RPL2A, RPL2B, RPL3, RPL30, RPL31A, RPL31B, RPL32, RPL33A, RPL33B, RPL34A,
RPL34B, RPL35A, RPL36A, RPL36B, RPL37A, RPL37B, RPL38, RPL39, RPL40A, RPL40B, RPL41A, RPL41B, RPL42A, RPL42B, RPL43A, RPL43B, RPL4A, RPL4B, RPL5, RPL6A, RPL6B, RPL7A, RPL7B, RPL8A, RPL8B,
RPL9A, RPL9B, RPN10, RPN4, RPN7, RPP0, RPP1B, RPR2, RPS0A, RPS0B, RPS10A, RPS10B, RPS11B, RPS13, RPS14B, RPS15, RPS16A, RPS16B, RPS17A, RPS18B, RPS19B, RPS1A, RPS1B, RPS2, RPS20,
RPS21A, RPS21B, RPS22A, RPS22B, RPS23A, RPS23B, RPS24A, RPS25B, RPS26A, RPS26B, RPS27B, RPS28A, RPS28B, RPS29A, RPS29B, RPS3, RPS30A, RPS30B, RPS31, RPS4A, RPS4B, RPS5, RPS6A, RPS6B, RPS7A,
RPS8B, RPS9A, RPS9B, RQC2, RRD1, RRF1, RRG1, RRG7, RRP1, RRP36, RRP7, RRP9, RRT1, RRT14, RRT5, RSB1, RSC3, RSC8, RSM10, RSM25, RSM26, RSM27, RSM7, RSN1, RSR1,
RTC2, RTG1, RTG2, RTG3, RTK1, RTS3, RTT102, RTT107, RUB1, SAD1, SAE2, SAE3, SAG1, SAM1, SAM2, SAM35, SAM4, SAN1, SAS5, SBH1, SBH2, SBP1, SCC2, SCH9, SCS2,
SCT1, SCW11, SDC25, SDH7, SDL1, SDO1, SDP1, SDT1, SEC1, SEC20, SEC63, SEC65, SEC66, SED1, SEG1, SEM1, SEO1, SER33, SET2, SET4, SET6, SFG1, SFH1, SFT1, SFT2,
SGA1, SGF29, SGF73, SGO1, SGT2, SHE1, SHG1, SHH3, SHH4, SHM2, SHQ1, SHS1, SIF2, SIL1, SIP18, SIP2, SIP3, SIP4, SIP5, SIS1, SIT1, SIW14, SKM1, SKP2, SLA2,
SLC1, SLI1, SLK19, SLM1, SLS1, SLT2, SLZ1, SMA1, SMC1, SMC3, SMC6, SMD3, SMF1, SMF3, SMK1, SMP1, SMT3, SMX2, SMY2, SNA4, SNC1, SNF11, SNF2, SNF7, SNN1,
SNO1, SNO2, SNO4, SNP1, SNT309, SNU13, SNU66, SNX41, SNZ1, SOF1, SOG2, SOH1, SOM1, SPB1, SPC2, SPC25, SPC3, SPC72, SPE2, SPE3, SPG1, SPG4, SPG5, SPL2, SPO1,
SPO11, SPO13, SPO16, SPO19, SPO20, SPO21, SPO23, SPO74, SPO75, SPO77, SPR28, SPS1, SPS18, SPS19, SPS2, SPT16, SPT21, SPT5, SPT7, SRB4, SRD1, SRL1, SRL4, SRP40, SRT1,
SRX1, SRY1, SSA2, SSA3, SSA4, SSB1, SSC1, SSE1, SSE2, SSF1, SSF2, SSH1, SSK1, SSP120, SSS1, SST2, SSU1, SSU72, STB1, STB4, STE12, STE2, STE24, STE3, STE6,
STI1, STL1, STM1, STP2, STP22, STP3, STR2, STR3, STU2, SUC2, SUL1, SUL2, SUN4, SUR7, SVL3, SWD2, SWH1, SWM2, SWS2, SYN8, SYO1, TAD2, TAF1, TAF13, TAF6,
TAF8, TAH18, TAL1, TAN1, TAT1, TCA17, TDA4, TDA6, TDA7, TDA8, TDA9, TDH2, TDH3, TEA1, TEC1, TEF1, TFB3, TFC1, TFC3, TFC7, TFG2, THI11, THI12, THI2, THI20,
THI3, THI7, THI72, THI73, THI74, THP3, THR1, THR4, TIF1, TIF11, TIF3, TIF34, TIF5, TIM10, TIM11, TIM12, TIM13, TIM23, TIM8, TIP1, TIP20, TIP41, TIR1, TIR2, TIS11,
TKL1, TMA10, TMA16, TMA20, TMA7, TMN2, TMN3, TMT1, TOA1, TOF1, TOM7, TOS3, TOS4, TOS6, TPM2, TPO2, TPO3, TPO4, TPO5, TRM10, TRM11, TRM732, TRM8, TRM82, TRP2,
TRP3, TRP4, TRP5, TRR2, TRS33, TRX1, TRX2, TSA2, TSC10, TSL1, TUF1, TUP1, TY3A-G, TY3B-I, TY4A-H, TY4B-P, TY5A, TY5B, TYS1, TYW3, UBC13, UBP1, UBP16, UBX3, UGA1,
UGA2, UGA3, UGA4, UGX2, UIP5, ULI1, ULP1, ULP2, UME1, UPC2, UPS1, UPS3, URA1, URA3, URA4, URA7, URA8, URB1, URE2, URK1, URM1, URN1, USB1, USO1, USV1,
UTH1, UTP10, UTP13, UTP14, UTP15, UTP18, UTP21, UTP6, UTP8, UTP9, UTR1, VAB2, VAC17, VAM10, VAM3, VBA1, VBA4, VCX1, VEL1, VFA1, VHR1, VHR2, VHT1, VID22, VID24,
VMA16, VMA21, VPS27, VPS36, VPS38, VPS45, VPS5, VPS54, VPS61, VPS62, VPS63, VPS65, VPS69, VPS74, VPS9, VRP1, VTS1, WHI2, WHI3, WHI5, WRS1, WSC4, WTM1, WTM2, XPT1,
XRS2, YAE1, YAH1, YAP5, YAR1, YAT1, YAT2, YBT1, YCK1, YCK2, YCT1, YDJ1, YEA4, YEH1, YEN1, YET2, YFH7, YHB1, YHI9, YIG1, YIP3, YIP4, YJU2, YKE2, YKE4,
YKU70, YKU80, YMC1, YMC2, YMR1, YND1, YNG1, YOS9, YPK2, YPK9, YPS5, YPT11, YPT32, YPT35, YRF1-2, YRF1-4, YRF1-5, YRF1-6, YSA1, YSP3, YSW1, YSY6, ZEO1, ZIP1, ZPR1,
ZRT1, ZRT2, ZTA1, ZUO1
